Disease: folic acid deficiency anemia
Species: Xenopus tropicalis
Database: Alliance of Genome Resources disease annotations
Description: A nutritional deficiency disease that is characterized by a decrease in red blood cells due to lack of folate, has material basis in insufficient folic acid in diet, hemolytic anemia, alcoholism, and/or certain medicines.
Identifier: DOID:14026
Synonyms: folate-deficiency anaemia; folate-deficiency anemia; folate-deficient megaloblastic anaemia; folic acid deficiencies; folic acid deficiency; folic acid deficiency anaemia
Parent terms: is a anemia; is a Vitamin B Deficiency
Child terms with annotated genes: hereditary folate malabsorption (1)
Evidence codes: IEA electronic annotation

Associated genes (7):
- slc19a1 (solute carrier family 19 (folate transporter), member 1): implicated via orthology, IEA based on folt-1 (Cel)
- slc19a3.3 (solute carrier family 19, member 3 gene 3): implicated via orthology, IEA based on folt-1 (Cel)
- igf1 (insulin like growth factor 1): marker via orthology, IEA based on Igf1 (Rno)
- LOC100489252 (thiamine transporter 2): implicated via orthology, IEA based on folt-1 (Cel)
- slc19a2 (solute carrier family 19 member 2): implicated via orthology, IEA based on folt-1 (Cel)
- slc19a3.2 (solute carrier family 19 member 3 gene 2): implicated via orthology, IEA based on folt-1 (Cel)
- slc19a3.4 (solute carrier family 19 member 3 gene 4): implicated via orthology, IEA based on folt-1 (Cel)

Further genes annotated to more specific terms (1):
- slc46a1 (solute carrier family 46 (folate transporter), member 1)
